Organism: Danio rerio
Source: FishEnrichr library GO Biological Process GeneRIF Predicted zscore
Set type: genes predicted for the term from their co-expression with genes already linked to it

Genes (90):
- ajuba (ajuba LIM protein)
- amotl2a (angiomotin like 2a)
- apela (apelin receptor early endogenous ligand)
- asb11 (ankyrin repeat and SOCS box containing 11)
- boc (BOC cell adhesion associated, oncogene regulated)
- carm1 (coactivator associated arginine methyltransferase 1)
- ccnd1 (cyclin D1)
- cdk1 (cyclin dependent kinase 1)
- cdkn1ca (cyclin dependent kinase inhibitor 1Ca)
- cdx4 (caudal type homeobox 4)
- cxcr4a (C-X-C motif chemokine receptor 4a)
- dcaf7 (ddb1 and cul4 associated factor 7)
- ddx27 (DEAD-box helicase 27)
- ddx39ab (DExD-box helicase 39Ab)
- dhfr (dihydrofolate reductase)
- dkc1 (dyskerin pseudouridine synthase 1)
- dld (deltaD)
- dlx1a (distal-less homeobox 1a)
- dlx2a (distal-less homeobox 2a)
- dvl2 (dishevelled segment polarity protein 2)
- eif4ebp3l (eukaryotic translation initiation factor 4E binding protein 3, like)
- elavl1a (ELAV like RNA binding protein 1a)
- ephb4b (eph receptor B4b)
- etv4 (ETS variant transcription factor 4)
- ewsr1a (EWS RNA binding protein 1a)
- ezh2 (enhancer of zeste 2 polycomb repressive complex 2 subunit)
- fbl (fibrillarin rRNA 2'-O-methyltransferase)
- fezf2 (FEZ family zinc finger 2)
- fzd7a (frizzled class receptor 7a)
- gar1 (GAR1 ribonucleoprotein)
- gpc4 (glypican 4)
- hcfc1a (host cell factor C1a)
- hdac1 (histone deacetylase 1)
- hes6 (hes family bHLH transcription factor 6)
- hey1 (hes related family bHLH transcription factor with YRPW motif 1)
- hoxd4a (homeobox D4a)
- id1 (inhibitor of DNA binding 1, HLH protein)
- igf2bp1 (insulin like growth factor 2 mRNA binding protein 1)
- isl2a (ISL LIM homeobox 2a)
- lbr (lamin B receptor)
- leo1 (LEO1 component of Paf1/RNA polymerase II complex)
- mapk14a (mitogen-activated protein kinase 14a)
- meis3 (myeloid ecotropic viral integration site 3)
- mych (myelocytomatosis oncogene homolog)
- ncaph (non-SMC condensin I complex, subunit H)
- nipblb (NIPBL cohesin loading factor b)
- nog1 (noggin 1)
- nusap1 (nucleolar and spindle associated protein 1)
- otx2b (orthodenticle homeobox 2b)
- pbx4 (pre-B-cell leukemia transcription factor 4)
- pcdh18b (protocadherin 18b)
- pcna (proliferating cell nuclear antigen)
- pou5f3 (POU domain, class 5, transcription factor 3)
- prickle1b (prickle homolog 1b)
- prim1 (DNA primase subunit 1)
- prps1a (phosphoribosyl pyrophosphate synthetase 1A)
- rac1a (Rac family small GTPase 1a)
- rax (retina and anterior neural fold homeobox)
- ror2 (receptor tyrosine kinase-like orphan receptor 2)
- ryk (receptor like tyrosine kinase)
- sae1 (SUMO1 activating enzyme subunit 1)
- selenoh (selenoprotein H)
- six3b (SIX homeobox 3b)
- slc43a1a (solute carrier family 43 member 1a)
- smarca4a (SWI/SNF related BAF chromatin remodeling complex subunit ATPase 4a)
- smo (smoothened, frizzled class receptor)
- snai1a (snail family zinc finger 1a)
- snu13b (SNU13 homolog, small nuclear ribonucleoprotein b (U4/U6.U5))
- sox11a (SRY-box transcription factor 11a)
- sox11b (SRY-box transcription factor 11b)
- sox19a (SRY-box transcription factor 19a)
- sox3 (SRY-box transcription factor 3)
- sox5 (SRY-box transcription factor 5)
- sp5l (Sp5 transcription factor-like)
- ssrp1a (structure specific recognition protein 1a)
- stm (starmaker)
- tbx16 (T-box transcription factor 16)
- tfap2a (transcription factor AP-2 alpha)
- tor1 (torsin family 1)
- tp53 (tumor protein p53)
- ttk (ttk protein kinase)
- vox (ventral homeobox)
- vrtn (vertebrae development associated)
- vsx1 (visual system homeobox 1 homolog, chx10-like)
- wdr18 (WD repeat domain 18)
- wnt11 (wingless-type MMTV integration site family, member 11)
- wnt5b (wingless-type MMTV integration site family, member 5b)
- yap1 (Yes1 associated transcriptional regulator)
- ybx1 (Y box binding protein 1)
- znf703 (zinc finger protein 703)

Set: midbrain-hindbrain boundary structural organization (GO:0021552)
